positive regulation of epithelial cell differentiation
Canis lupus familiaris, Gene Ontology annotations

Any process that activates or increases the frequency, rate or extent of epithelial cell differentiation.

Identifier: GO:0030858
Synonyms: up regulation of epithelial cell differentiation; up-regulation of epithelial cell differentiation; upregulation of epithelial cell differentiation
Parent terms: is a regulation of epithelial cell differentiation; is a positive regulation of cell differentiation
Regulates: positively regulates epithelial cell differentiation
Child terms with annotated genes: positive regulation of endothelial cell differentiation (6); positive regulation of epidermal cell differentiation (17); positive regulation of hepatocyte differentiation (1); positive regulation of mesenchymal to epithelial transition involved in metanephros morphogenesis (3); positive regulation of lung ciliated cell differentiation (2); positive regulation of neuroepithelial cell differentiation (4); positive regulation of nephron tubule epithelial cell differentiation (1)
Aspect: biological process
Evidence codes: IEA electronic annotation; ISS sequence or structural similarity

Genes annotated directly (4):
- GDF2 (growth differentiation factor 2): involved in, IEA
- FOXN1 (forkhead box N1): involved in, IEA
- SOX9 (SRY-box transcription factor 9): involved in, ISS
- BMP4 (bone morphogenetic protein 4): involved in, IEA

Further genes annotated to more specific terms (30):
FOXJ1 CTNNB1 BTG1 IPO7 LIF TRIM16 VEZF1 SULT2B1 SFRP4 DSG1 PRKCH NUMA1 SERPINE1 MED1 ATOH8 TMEM100 LHX1 ZBED2 PKP1 GDNF DSP MACROH2A2 CYP27B1 COPS3 VDR
PAX8 MACROH2A1 WFDC2 MESP1 KDF1
